GO term: cellular response to manganese ion
Species: Canis lupus familiaris
Database: Gene Ontology annotations
Description: Any process that results in a change in state or activity of a cell (in terms of movement, secretion, enzyme production, gene expression, etc.) as a result of a manganese ion stimulus.
Identifier: GO:0071287
Synonyms: cellular response to manganese
Parent terms: is a response to manganese ion; is a cellular response to metal ion
Aspect: biological process
Evidence codes: IEA electronic annotation

Genes annotated directly (2):
- LRRK2 (leucine rich repeat kinase 2): involved in, IEA
- ATP13A2 (ATPase cation transporting 13A2): involved in, IEA
